# Furafylline

Organism: Homo sapiens
Source: DSigDB
Evidence: text mining of abstracts

Genes named with it (4):
- CYP2B6 (cytochrome P450 family 2 subfamily B member 6): PMID 22324396, 21397009, 22266842, 22266842, 20669986, 21127497
- CYP2C8 (cytochrome P450 family 2 subfamily C member 8): PMID 21876481, 21876481, 21876481, 21755496, 21755496, 20456834
- CYGB (cytoglobin): PMID 21876481, 21755496, 21397009, 23299247, 21741958, 23106957
- HLP (hyperkeratosis lenticularis perstans): PMID 21876481, 23106957, 22266842, 24805061, 21726170, 21336516
